# Persistent Tremor

Organism: Homo sapiens
Source: DisGeNET, all sources
Class: Sign or Symptom

Score 0.3 or more (9):
- ACHE (acetylcholinesterase (Yt blood group))
- ADORA2A (adenosine A2a receptor)
- ADRB2 (adrenoceptor beta 2)
- ATP7A (ATPase copper transporting alpha)
- CHRM4 (cholinergic receptor muscarinic 4)
- CYP2D6 (cytochrome P450 family 2 subfamily D member 6 (gene/pseudogene))
- HTR1A (5-hydroxytryptamine receptor 1A)
- SCN8A (sodium voltage-gated channel alpha subunit 8)
- TRH (thyrotropin releasing hormone)

UMLS: C0234370
